# GO0047498 calcium dependent phospholipase a2 activity

Organism: Rattus norvegicus
Source: miEAA, miRWalk GO mature

microRNAs (1):
rno-miR-338-3p
